# VIL1

Organism: Homo sapiens
Source: miEAA, miRTarBase mature

microRNAs (4):
- hsa-miR-522-3p
- hsa-miR-4698
- hsa-miR-2054
- hsa-miR-224-3p
